Gene set: cdk19
Species: Homo sapiens
Database: Harmonizome dataset GeneRIF Biological Term Annotations
Description: cyclin-dependent kinase 19. This gene encodes a protein that is one of the components of the Mediator co-activator complex. The Mediator complex is a multi-protein complex required for transcriptional activation by DNA binding transcription factors of genes transcribed by RNA polymerase II. The protein encoded by this gene is similar to cyclin-dependent kinase 8 which can also be a component of the Mediator complex. Alternative splicing results in multiple transcript variants encoding distinct isoforms. [provided by RefSeq, Jul 2014] (NCBI Entrez Gene Database, 23097)
Set type: biological term
Association: gene-biological term associations from literature-supported statements describing functions of genes
Measurement: association by literature curation

Genes (3):
CDK19, CDK8, HIF1A
